Organism: Drosophila melanogaster
Source: FlyBase phenotype annotations (phenotypic class, or the anatomical structure affected)

Genes whose perturbation gives this phenotype (1):
- Or47b (Odorant receptor 47b): Or47b<unspecified> PMID:31492805

Phenotype: adult olfactory receptor neuron Or65
Adult olfactory receptor neuron (ORN) that expresses Or65a, Or65b and Or65c (Benton et al., 2025). Its dendrite transduces signals from an antennal trichoid sensillum at4 (Couto et al., 2005; Grabe et al., 2016) that houses three neurons (Gonzales et al., 2021). It responds to the male pheromone cis-vaccenyl acetate (cVA) (van der Goes et al., 2007). Its axon innervates antennal lobe glomerulus DL3, bilaterally (Benton et al., 2025). It expresses sNPF (Carlsson et al., 2010). It develops from an Nba precursor (Benton et al., 2025). There around 20-40 of these cells on each side (Grabe et al., 2016; Benton et al., 2025).
Identifier: FBbt:00067011
Synonyms: adult ORN Or65; odorant receptor neuron Or65; ORN (Or65a/b/c); ORN at4B; ORN at4Y; ORN_DL3
Parent terms: is a sNPF neuron; is a antennal olfactory receptor neuron of trichoid sensillum; is a bilateral antennal lobe receptor neuron; is a adult neurosecretory neuron; is a adult peptidergic neuron; is a adult pheromone-sensing neuron
